# PMC7240858 F1

Organism: Homo sapiens
Source: Enrichr library PFOCR Pathways 2023
Set type: genes read from a pathway figure of a published paper
Resource: https://pfocr.wikipathways.org/

Genes (11):
PROS1 SIRPA BTLA HMGB1 CD24 CD86 LILRB1 CD47 MUC1 CD80 CTLA4

Study: PMC7240858
